Relations of Homo sapiens SKIC3 in MSigDB transcription factor motif sets, through Pathway Commons

SKIC3 has its expression controlled by NRF1.